growth in exponential phase: increased rate (cadmium dichloride)
Saccharomyces cerevisiae S288C, Saccharomyces Genome Database phenotype annotations

Parent terms: is a growth in exponential phase: increased rate

Genes whose perturbation gives this phenotype (2):
- ATE1 (arginyltransferase): null, classical genetics, increased growth rate relative to wt in cells treated with moderate concentrations of the heavy meta PMID:27685622
- RIM15 (protein kinase RIM15): null, classical genetics PMID:32248397
